microRNA set: mir-675
Organism: Homo sapiens
Source: miEAA, miRBase Family precursor

microRNAs (1):
- hsa-mir-675
